mesenchymal to epithelial transition involved in metanephros morphogenesis
Macaca mulatta, Gene Ontology annotations

A transition where a mesenchymal cell establishes apical/basolateral polarity,forms intercellular adhesive junctions, synthesizes basement membrane components and becomes an epithelial cell that will contribute to the shaping of the metanephros.

Identifier: GO:0003337
Parent terms: is a epithelial cell differentiation involved in kidney development; is a mesenchymal to epithelial transition; part of metanephric renal vesicle morphogenesis
Child terms with annotated genes: mesenchymal to epithelial transition involved in metanephric renal vesicle formation (1)
Aspect: biological process
Evidence codes: IEA electronic annotation

Genes annotated directly: involved in, IEA (4):
- GREM1 (gremlin 1, DAN family BMP antagonist)
- PAX8 (paired box 8)
- SALL1 (spalt like transcription factor 1)
- SIX2 (SIX homeobox 2)

Further genes annotated to more specific terms (1):
- SMO (smoothened, frizzled class receptor)
